Organism: Homo sapiens
Source: Enrichr library Cancer Cell Line Encyclopedia
Set type: genes highly expressed in a cancer cell line relative to other lines
Resource: https://portals.broadinstitute.org/ccle/home

Genes (365):
CBLL2, LGALS14, LOC100507006, PPP2R1B, DLGAP3, CAMP, GAL3ST2, CRACR2A, BORCS6, PROX2, LRRC4, XK, LOC100130458, LOC100507228, FCGR2B, CD180, SPATA45, LOC100507250, SERPINA9, PLEKHA8, ATXN8OS, P2RY13, GSX2, DOK3, METAP2,
PUS10, GCGR, UCP3, WDFY4, MMP11, PRMT9, TRIM61, CD27, LOC100506926, WAS, CRYBB3, TFEB, LRRK1, LOC100129716, TMED8, LOC100506659, EML6, GPR75, MAPK10, RNF19B, FAM221B, DNAI1, PALD1, ACAT1, IGSF11-AS1,
LINC00309, KIAA1210, PIK3CG, GPAM, EEPD1, HTRA4, ATG2B, LOC100505729, ITSN2, RGS13, MAP4K1, RAB30, PPP6R1, SLC35G3, LOC100505545, KLKB1, RGL4, LOC100128881, ADORA2A, S100Z, UMOD, CDH22, LOC100507034, SPI1, LOC148696,
LSM6, LOC285692, MOB1A, ZNF8, GMIP, DLGAP1, LOC100506379, LOC100505746, LOC100505622, USP2, ZFAT, IRF8, TNNI1, C1orf220, GUSBP5, RPS6KL1, OR52A1, RLN3, LOC100652917, ZBTB26, ZNF710, MGAT5, MS4A1, LINC00304, LDLRAD4,
HLA-DRB6, SLA, ARHGEF37, TLR10, ICA1L, CWF19L2, GPR61, ANKRD34A, LINC00305, VPREB3, PTPRT, GCSAM, SIGLEC10, C11orf65, IZUMO4, TAAR8, ZFAND4, SLX4, GASK1A, CD79A, CARMIL3, LY86, WDTC1, LOC100507443, KCNN3,
MKNK2, MAST2, NOP9, GARIN5B, PKD1L1, CNOT3, RASGRF1, EHMT1, BFSP2, CSK, NLGN4X, DCN, CD19, LRRC46, LOC100506124, RAD51B, TNF, SPAM1, LOC100506105, LOC286359, FBXO41, HIGD1B, IGKV1D-8, BLK, IGKC,
STAP1, SPATA31F1, NLRP4, TMEM135, CHRNE, CDV3, LOC339593, ASMTL-AS1, DZANK1, DTX1, GPR18, NAPSB, GNGT2, TTC7A, BCL6, LOC285286, SOBP, LOC285889, MEGF9, LOC441009, CD3G, LOC100507634, LINC00905, DMAC2L, HLA-DOB,
RXFP3, ANKRD44, REXO6P, CHRD, ZSCAN1, MYPOP, KLRG1, SNTA1, PMCHL2, TPCN2, SPMIP3, CD79B, LOC100505683, MGAT3, DEFB125, LOC339166, MRPS31, LACRT, FCRLA, FNDC1, OR11A1, UNC79, ZNF81, CRIP3, CD1C,
MAP10, TNFRSF13C, KCNMB4, SIK2, HECW1-IT1, RAB39A, THPO, R3HDML, C19orf47, LDB3, TRAV21, DNAJB8, PLG, KCNIP2, OTUD4, IQCF6, PLEK, POLR2A, FFAR1, FCRLB, RUBCN, CD247, CEND1, LIPE, SLAMF6,
NPAT, TRANK1, HTR1A, RDH8, FCRL2, TG, FCRL1, SPX, LOC100652861, TRAV26-2, LOC100505639, AFF2, EHD3, ATP2A1, TLR9, POU2AF1, DNAAF10, HMCES, FLJ33065, TRMT5, COL27A1, ALOX5, WNT9B, IGLL1, SSTR2,
TDRD6, SLC26A1, ZNF460, ROBO2, ADORA2A-AS1, PNKD, KHDRBS2, LOC400604, CD22, OR52D1, NIM1K, SAMD15, KLHL11, LINC00487, SPATA3, LOC100506216, LINC01599, LOC100505811, COL23A1, LIMD2, ENHO, SRRM5, BCAS4, ABI3, NFATC1,
RHOBTB2, CCL21, HTR3A, GNB3, SPIB, EED, CELA2A, NTSR2, MRE11, LOC100507330, AQP2, LOC100506070, ESR2, PNOC, LOC100287598, MS4A12, ENDOU, ACE, DSG1, PDZRN4, SPO11, LTA, VAMP1, KCNK12, GARIN1A,
LOC100506207, FAM170B, PRKCG, SNX22, KLK14, CCDC78, GNG2, LOC100652972, FLJ41484, MAP1LC3C, CCL4, PPP1R12C, BEND2, GJA10, LOC286442, LOC284837, PRKCE, CD3D, PCDHGC3, POU2F2, LINC00862, KBTBD8, CFAP46, L3MBTL4, TBXT,
MTMR8, SLC25A27, AVPR2, ZC3H12D, MYBPH, LILRP2, SLC6A16, RACGAP1P1, SYVN1, TCEA2, KRTAP4-6, FAM218A, MARCHF8, PLD4, LOC100505657, ITPKB, NAF1, LOC100507062, MTMR12, CCSER1, LDHAL6B, ZKSCAN7, DRICH1, CD37, OR7A5,
LOC100129034, HAO2, OPRL1, TXLNB, PDGFD, KLHL40, P2RX3, MYO9A, TTL, POMGNT2, TTLL13, KCNK16, ELL3, ZPBP2, LOC440131

Gene set: OCILY10 HAEMATOPOIETIC AND LYMPHOID TISSUE
